Disease: Carotid Artery Thrombosis
Species: Homo sapiens
Database: DisGeNET, all sources
UMLS: C0007274
Class: Disease or Syndrome

Score 0.3 or more (4):
- SERPIND1 (serpin family D member 1)
- ITGA2B (integrin subunit alpha 2b)
- ITGB3 (integrin subunit beta 3)
- KLKB1 (kallikrein B1)

Score below 0.1, mostly text-mined (26):
- APLP2 (amyloid beta precursor like protein 2)
- ART4 (ADP-ribosyltransferase 4 (inactive) (Dombrock blood group))
- BDNF (brain derived neurotrophic factor)
- CD36 (CD36 molecule (CD36 blood group))
- CYBB (cytochrome b-245 beta chain)
- DOK1 (docking protein 1)
- F2RL2 (coagulation factor II thrombin receptor like 2)
- F3 (coagulation factor III, tissue factor)
- MYH9 (myosin heavy chain 9)
- SERPINE1 (serpin family E member 1)
- PLG (plasminogen)
- S100A8 (S100 calcium binding protein A8)
- SOD1 (superoxide dismutase 1)
- ZEB1 (zinc finger E-box binding homeobox 1)
- TLR2 (toll like receptor 2)
- VASP (vasodilator stimulated phosphoprotein)
- NR1I2 (nuclear receptor subfamily 1 group I member 2)
- AKT3 (AKT serine/threonine kinase 3)
- JTB (jumping translocation breakpoint)
- DDAH1 (dimethylarginine dimethylaminohydrolase 1)
- PARD3 (par-3 family cell polarity regulator)
- P2RY12 (purinergic receptor P2Y12)
- APOLD1 (apolipoprotein L domain containing 1)
- STXBP5 (syntaxin binding protein 5)
- ADAMTS18 (ADAM metallopeptidase with thrombospondin type 1 motif 18)
- MIR223 (microRNA 223)
